# PREMATURE CHROMATID SEPARATION TRAIT

Organism: Homo sapiens
Source: DisGeNET, all sources
Class: Disease or Syndrome

Score 0.3 or more (1):
BUB1B

Score 0.1 to 0.3 (2):
- PAK6 (p21 (RAC1) activated kinase 6)
- BUB1B-PAK6 (BUB1B-PAK6 readthrough)

Score below 0.1, mostly text-mined (16):
CNTN3, CD40LG, CDC20, CHI3L1, CSF2, ENO1, GFAP, GCLC, HCFC1, HTR1A, LAMC2, SMS, UGCG, ZBP1, RSS, ZFPM2-AS1

UMLS: C1864389
